# xanthine transport

Organism: Escherichia coli K-12
Source: Gene Ontology annotations
Aspect: biological process
Evidence codes: IBA biological aspect of ancestor; IDA direct assay; IMP mutant phenotype

The directed movement of xanthine into, out of or within a cell, or between cells, by means of some agent such as a transporter or pore. Xanthine (2,6-dihydroxypurine) is a purine formed in the metabolic breakdown of guanine, but is not present in nucleic acids.

Genes annotated directly (4):
- uacT (urate:H(+) symporter): acts upstream of or within, IMP PMID:22437829 | involved in, IBA
- xanP (xanthine:H(+) symporter XanP): acts upstream of or within, IDA PMID:16096267 | involved in, IBA
- xanQ (xanthine:H(+) symporter XanQ): acts upstream of or within, IDA PMID:16096267 | involved in, IBA
- ybbY (putative purine transporter): involved in, IBA

Identifier: GO:0042906
Synonyms: xanthine transmembrane transport
Parent terms: is a purine nucleobase transport
